Organism: Homo sapiens
Source: Probes & Drugs

Targets (6):
- OPRD1 (opioid receptor delta 1): agonist
- OPRK1 (opioid receptor kappa 1): agonist
- OPRM1 (opioid receptor mu 1): agonist; biochemical pActivity 6.8; cellular pActivity 6.48; drug target
- SLC22A1 (solute carrier family 22 member 1): cellular pActivity 4.66
- SLC6A2 (solute carrier family 6 member 2): inhibitor; biochemical pActivity 5.06; drug target
- SLC6A4 (solute carrier family 6 member 4): inhibitor

Compound: TAPENTADOL
